Behr syndrome
Rattus norvegicus, Alliance of Genome Resources disease annotations

A nervous system disease characterized by early-onset optic atrophy, ataxia, pyramidal signs, spasticity, and intellectual disability that has material basis in homozygous or compound heterozygous mutation in the OPA1 gene on chromosome 3q29.

Identifier: DOID:0111580
Synonyms: ABORTIVE CEREBELLAR ATAXIA; Abortive cerebellar ataxia (BEHRS); BEHRS; infantile hereditary optic atrophy, Behr complicated form of; infantile hereditary optic atrophy, with neurologic abnormalities; optic atrophy in early childhood, associated with ataxia, spasticity, mental retardation, and posterior column sensory loss
Parent terms: is a autosomal recessive disease; is a intellectual disability; is a syndrome; is a optic atrophy; is a Hearing Loss; is a Ataxia; is a Spasm
Evidence codes: IEA electronic annotation

Associated genes (1):
- Opa1 (OPA1, mitochondrial dynamin like GTPase): implicated via orthology, IEA based on OPA1 (Hsa); IEA based on MGM1 (Sce)
